Nicotiana langsdorffii x Nicotiana sanderae: curated Gene Ontology annotations
Source: UniProt-GOA
Evidence codes: IDA direct assay; ISS sequence or structural similarity

extracellular region (cellular component, GO:0005576)
- NEC3 (Bifunctional monodehydroascorbate reductase and carbonic anhydrase nectarin-3): located in, IDA PMID:15284496

carbonate dehydratase activity (molecular function, GO:0004089)
- NEC3: enables, IDA PMID:15284496

monodehydroascorbate reductase (NADH) activity (molecular function, GO:0016656)
- NEC3: enables, IDA PMID:15284496

zinc ion binding (molecular function, GO:0008270)
- NEC3: enables, ISS PMID:3151020
